Bipolar affective disorder
Homo sapiens, Human Phenotype Ontology gene annotations

Bipolar disorder is an illness of mood characterized by alternating episodes of elevated and depressed moods, which are interspersed with euthymic periods.

Identifier: HP:0007302
Synonyms: Bipolar depression; Bipolar disorder; Manic depressive
Parent terms: is a Diagnostic behavioral phenotype

Genes with this phenotype in their diseases (46):
- ARVCF (ARVCF delta catenin family member): 22q11.2 deletion syndrome (ORPHA:567, occasional)
- ATP2A2 (ATPase sarcoplasmic/endoplasmic reticulum Ca2+ transporting 2): Darier disease (ORPHA:218, occasional); Darier disease (OMIM:124200)
- CEP85L (centrosomal protein 85L): lissencephaly 10 (OMIM:618873, 1/13)
- CHRNA7 (cholinergic receptor nicotinic alpha 7 subunit): 15q13.3 microdeletion syndrome (ORPHA:199318, occasional)
- CLCN4 (Cl-/H+ antiporter 4): intellectual disability, X-linked 49 (OMIM:300114); CLCN4-related X-linked intellectual disability syndrome (ORPHA:485350, occasional)
- COMT (catechol-O-methyltransferase): 22q11.2 deletion syndrome (ORPHA:567, occasional)
- DNMT3A (DNA methyltransferase 3 alpha): Tatton-Brown-Rahman syndrome (ORPHA:404443, very rare)
- EHMT1 (euchromatic histone lysine methyltransferase 1): Kleefstra syndrome 1 (OMIM:610253, 3/104)
- FA2H (fatty acid 2-hydroxylase): Fatty acid hydroxylase-associated neurodegeneration (ORPHA:329308, very rare)
- FLI1 (Fli-1 proto-oncogene, ETS transcription factor): Jacobsen syndrome (ORPHA:2308, occasional)
- GP1BB (glycoprotein Ib platelet subunit beta): 22q11.2 deletion syndrome (ORPHA:567, occasional)
- GRIA1 (glutamate ionotropic receptor AMPA type subunit 1): intellectual developmental disorder, autosomal dominant 67 (OMIM:619927, 1/4)
- HIRA (histone cell cycle regulator): 22q11.2 deletion syndrome (ORPHA:567, occasional)
- JMJD1C (jumonji domain containing 1C): 22q11.2 deletion syndrome (ORPHA:567, occasional)
- MECP2 (methyl-CpG binding protein 2): X-linked intellectual disability-psychosis-macroorchidism syndrome (ORPHA:3077, frequent)
- MT-CO1 (mitochondrially encoded cytochrome c oxidase I): MELAS (ORPHA:550, occasional)
- MT-CO2 (mitochondrially encoded cytochrome c oxidase II): MELAS (ORPHA:550, occasional)
- MT-CO3 (mitochondrially encoded cytochrome c oxidase III): MELAS (ORPHA:550, occasional)
- MT-ND1 (mitochondrially encoded NADH dehydrogenase 1): MELAS (ORPHA:550, occasional)
- MT-ND4 (mitochondrially encoded NADH dehydrogenase 4): MELAS (ORPHA:550, occasional)
- MT-ND5 (mitochondrially encoded NADH dehydrogenase 5): MELAS (ORPHA:550, occasional)
- MT-ND6 (mitochondrially encoded NADH dehydrogenase 6): MELAS (ORPHA:550, occasional)
- MT-TF (mitochondrially encoded tRNA phenylalanine): MELAS (ORPHA:550, occasional)
- MT-TH (mitochondrially encoded tRNA histidine): MELAS (ORPHA:550, occasional)
- MT-TL1 (mitochondrially encoded tRNA leucine 1 (UUA/G)): MELAS (ORPHA:550, occasional)
- MT-TQ (mitochondrially encoded tRNA glutamine): MELAS (ORPHA:550, occasional)
- MT-TS1 (mitochondrially encoded tRNA serine 1 (UCN)): MELAS (ORPHA:550, occasional)
- MT-TS2 (mitochondrially encoded tRNA serine 2 (AGU/C)): MELAS (ORPHA:550, occasional)
- MT-TW (mitochondrially encoded tRNA tryptophan): MELAS (ORPHA:550, occasional)
- PDGFRB (platelet derived growth factor receptor beta): basal ganglia calcification, idiopathic, 4 (OMIM:615007, 1/13)
- POLG (DNA polymerase gamma, catalytic subunit): Autosomal dominant progressive external ophthalmoplegia (ORPHA:254892, very rare)
- POLG2 (DNA polymerase gamma 2, accessory subunit): Autosomal dominant progressive external ophthalmoplegia (ORPHA:254892, very rare)
- RBM12 (RNA binding motif protein 12): schizophrenia 19 (OMIM:617629, 4/26)
- RNU4-2 (RNA, U4 small nuclear 2): neurodevelopmental disorder with hypotonia, brain anomalies, distinctive facies, and absent language (OMIM:620851, 1/49)
- RPS6KA3 (ribosomal protein S6 kinase A3): Symptomatic form of Coffin-Lowry syndrome in female carriers (ORPHA:276630, occasional)
- RREB1 (ras responsive element binding protein 1): 22q11.2 deletion syndrome (ORPHA:567, occasional)
- RRM2B (ribonucleotide reductase regulatory TP53 inducible subunit M2B): Autosomal dominant progressive external ophthalmoplegia (ORPHA:254892, very rare)
- RRP12 (ribosomal RNA processing 12 homolog): Idiopathic Basal Ganglia Calcification 11 (OMIM:621452, 1/5)
- SEC24C (SEC24 homolog C, COPII component): 22q11.2 deletion syndrome (ORPHA:567, occasional)
- SLC25A4 (solute carrier family 25 member 4): Autosomal dominant progressive external ophthalmoplegia (ORPHA:254892, very rare)
- SMPD1 (sphingomyelin phosphodiesterase 1): Chronic visceral acid sphingomyelinase deficiency (ORPHA:77293, very rare)
- TBCK (TBC1 domain containing kinase): TBCK-related encephalopathy-severe hypotonia-craniofacial dysmorphism syndrome (ORPHA:488632, very rare)
- TBX1 (T-box transcription factor 1): 22q11.2 deletion syndrome (ORPHA:567, occasional); DiGeorge syndrome (OMIM:188400)
- TWNK (twinkle mtDNA helicase): Autosomal dominant progressive external ophthalmoplegia (ORPHA:254892, very rare)
- UFD1 (ubiquitin recognition factor in ER associated degradation 1): 22q11.2 deletion syndrome (ORPHA:567, occasional)
- VPS16 (VPS16 core subunit of CORVET and HOPS complexes): dystonia 30 (OMIM:619291, 1/19)
